PMC7395311 F3
Homo sapiens, Enrichr library PFOCR Pathways 2023

Study: PMC7395311
Set type: genes read from a pathway figure of a published paper
Resource: https://pfocr.wikipathways.org/

Genes (16):
TSLP, TYK2, EPO, IL27, TPO, JAK2, IL21, IL22B, JAK3, CNTF, CLC, IL20, OSM, IL22, LIF, JAK1
